# phosphatidylinositol-3,4,5-trisphosphate binding (GO:0005547)

Organism: Caenorhabditis elegans
Source: WormEnrichr library GO Molecular Function AutoRIF Predicted zscore
Set type: genes predicted for the term from their co-expression with genes already linked to it

Genes (200):
aap-1 aka-1 apr-1 arv-1 asd-1 atg-18 atx-3 B0511.12 bath-44 baz-2 blos-9 brf-1 btb-19 C02F5.13 C05C10.5 C06A5.3 C23H3.5 C32D5.10 C42C1.8 C49C3.6 C49F5.6 C49H3.4 C50B6.3 C50F2.2 cash-1
ccz-1 cdc-7 ced-4 ced-5 ced-9 cfp-1 cmt-1 cpna-3 csb-1 csk-1 cyb-2.1 dcap-2 dnc-6 dpy-28 drsh-1 dscc-1 egl-27 egrh-3 ehbp-1 ekl-4 epc-1 evl-18 F23D12.2 F26A1.1 F30A10.3
F31B9.3 F32D1.7 F32D8.4 F36D4.5 F43G9.4 F47D12.9 F48A11.4 F54D10.5 F55A12.5 F55H2.7 F56C9.10 F58B3.6 F59E12.9 fbxa-153 fbxa-170 fem-3 fnip-2 fsn-1 gfl-1 gld-3 gldi-3 glp-1 gls-1 gon-4 gras-1
haps-1 hat-1 hsf-1 htz-1 hxk-1 ima-1 ing-3 intk-1 ipla-6 jhdm-1 jmjd-2 K03H1.11 K04G7.1 kin-18 kin-4 lag-1 lat-1 let-526 lin-54 lsy-22 M01E5.3 maco-1 mask-1 mbk-2 mdt-10
mdt-28 meg-1 meg-2 mei-1 mek-1 mel-26 mes-4 mex-5 mex-6 mom-5 mrg-1 mtm-3 mvb-12 nfyb-1 nhr-20 nmat-2 noca-1 num-1 nyn-2 ooc-3 pal-1 par-3 pbrm-1 pdzd-8 phac-1
pho-5 picc-1 pie-1 pig-1 pigc-1 pigv-1 plin-1 plp-1 pos-1 pph-4.2 pqe-1 prom-1 ptc-1 R05H10.3 rbr-2 rcor-1 rft-2 rict-1 rig-4 rnp-1 rpn-7 sam-4 sel-5 set-14 sgo-1
sin-3 sinh-1 smk-1 spat-1 spn-4 sqv-5 sup-17 supr-1 sur-2 swsn-7 T02E1.2 T09B9.1 T11G6.5 T12G3.6 T20F5.6 T26A5.6 tag-266 tag-321 tbp-1 tbx-36 tdpt-1 trcs-2 tres-1 ubr-5 ulp-4
unc-40 unc-59 unc-71 usip-1 usp-46 vps-39 W02D3.4 W06B4.1 wdr-20 wdr-5.3 wnk-1 xpo-1 Y37E11AM.2 Y48G1C.12 Y57G11C.33 Y75D11A.3 zif-1 zipt-11 ZK484.3 ZK524.4 ZK688.5 ZK829.9 ztf-1 ztf-8 zyg-11
